MAN2A1
Homo sapiens, miEAA, NPInter precursor

microRNAs (8):
hsa-mir-107, hsa-mir-181c, hsa-mir-181d, hsa-mir-194-2, hsa-mir-32, hsa-mir-320a, hsa-mir-421, hsa-mir-6838
